GO term: pyridoxal 5'-phosphate biosynthetic process
Species: Sus scrofa
Database: Gene Ontology annotations
Description: The chemical reactions and pathways resulting in the formation of pyridoxal phosphate, pyridoxal phosphorylated at the hydroxymethyl group of C-5, the active form of vitamin B6.
Identifier: GO:0042823
Synonyms: active vitamin B6 biosynthesis; active vitamin B6 biosynthetic process; pyridoxal phosphate anabolism; pyridoxal phosphate biosynthesis; pyridoxal phosphate formation; pyridoxal phosphate synthesis
Parent terms: is a vitamin B6 biosynthetic process; is a pyridoxal 5'-phosphate metabolic process; is a aldehyde biosynthetic process; is a organophosphate biosynthetic process
Child terms with annotated genes: pyridoxal 5'-phosphate salvage (1)
Aspect: biological process
Evidence codes: IEA electronic annotation

Genes annotated directly (1):
- PNPO (pyridoxamine 5'-phosphate oxidase): involved in, IEA

Further genes annotated to more specific terms (1):
- PDXK (pyridoxal kinase)
